behavioral response to ethanol (GO:0048149)
Mus musculus, miEAA, GO Annotations indirect mature

microRNAs (26):
mmu-miR-128-3p, mmu-miR-466l-5p, mmu-miR-466f-3p, mmu-miR-425-5p, mmu-miR-301a-3p, mmu-miR-301b-3p, mmu-miR-466d-5p, mmu-miR-467f, mmu-miR-466i-5p, mmu-miR-339-3p, mmu-miR-130b-3p, mmu-miR-19b-3p, mmu-miR-24-3p, mmu-miR-5101, mmu-miR-148a-3p, mmu-miR-130a-3p, mmu-miR-324-3p, mmu-miR-9-5p, mmu-miR-672-3p, mmu-miR-26a-5p, mmu-miR-148b-3p, mmu-miR-152-3p, mmu-miR-19a-3p, mmu-miR-466q, mmu-miR-669c-3p,
mmu-miR-466k
